Organism: Homo sapiens
Source: Harmonizome dataset MotifMap Predicted Transcription Factor Targets
Set type: transcription factor
Association: target gene-transcription factor associations predicted using known transcription factor binding site motifs
Measurement: association by computational motif search

Genes (3):
- KTN1 (kinectin 1)
- MIR4308 (microRNA 4308)
- TGFB2 (transforming growth factor beta 2)

Gene list: GATA-1
GATA binding protein 1 (globin transcription factor 1). This gene encodes a protein which belongs to the GATA family of transcription factors. The protein plays an important role in erythroid development by regulating the switch of fetal hemoglobin to adult hemoglobin. Mutations in this gene have been associated with X-linked dyserythropoietic anemia and thrombocytopenia. [provided by RefSeq, Jul 2008] (NCBI Entrez Gene Database, 2623)
